# peptidyl-glutamic acid carboxylation

Organism: Rattus norvegicus
Source: Gene Ontology annotations
Aspect: biological process
Evidence codes: ISS sequence or structural similarity

The gamma-carboxylation of peptidyl-glutamic acid; catalyzed by the vitamin K dependent gamma-glutamyl carboxylase.

Genes annotated directly (2):
- Vkorc1 (vitamin K epoxide reductase complex, subunit 1): involved in, ISS
- Vkorc1l1 (vitamin K epoxide reductase complex subunit 1L1): involved in, ISS

Identifier: GO:0017187
Parent terms: is a peptidyl-glutamic acid modification; is a protein carboxylation
